Organism: Danio rerio
Source: Gene Ontology annotations
Aspect: biological process
Evidence codes: IMP mutant phenotype

Genes annotated directly (3):
- e2f5 (E2F transcription factor 5): acts upstream of or within, IMP PMID:32196499
- efhc2 (EF-hand domain containing 2): acts upstream of or within, IMP PMID:30349665
- gmnc (geminin coiled-coil domain containing): acts upstream of or within, IMP PMID:26778655; IMP PMID:30877126; IMP PMID:34610312

Further genes annotated to more specific terms (2):
cep63 plk4

GO term: multi-ciliated epithelial cell differentiation
The process in which a relatively unspecialized cell acquires the specialized features of a multi-ciliated epithelial cell.
Identifier: GO:1903251
Parent terms: is a columnar/cuboidal epithelial cell differentiation
Child terms with annotated genes: de novo centriole assembly involved in multi-ciliated epithelial cell differentiation (2)
